Organism: Homo sapiens
Source: Enrichr library Orphanet Augmented 2021
Set type: genes associated with a disease
Resource: http://www.orphadata.org/

Genes (101):
BAIAP2, SPNS2, PROM2, MISP, WNT7B, DMTN, DDR1, AFAP1L2, CRIP2, HID1, MCF2L, EPN3, SUSD4, ARHGAP32, PDZK1IP1, EVPL, CIMIP2C, B3GNT3, FOSL2, TACSTD2, LCN2, NPAS2, PLEKHG3, ADGRG1, ATP2C2,
PI3, RGS3, TSPAN14, KIAA1671, ENTPD2, EFNA1, CSGALNACT1, MMP28, PLXNB3, ARHGEF37, SLPI, PRSS22, C19orf33, WNT7A, SOX13, TSPAN1, PLCH2, NPDC1, CYB561, HR, C1orf116, GJB3, ALS2CL, DNAJB2, OSBPL2,
SYTL2, KLK6, TPPP3, PDGFB, BAIAP3, EHF, TOM1L2, C2CD4D, EEIG1, ABCA2, GOLGA7B, CLU, SDR16C5, RAB27B, KRT23, ITGB4, ELAPOR1, PAK6, RBBP8NL, SLC44A2, EFCC1, TMEM125, CAMK2N1, VPS37B, PXN,
PCDH1, TRIM29, ABLIM1, TGFA, DOCK9, KRT80, BACE2, IQCE, ZBTB4, SEMA4B, TNFRSF25, ATP9A, LTBP3, CRACDL, CLDN4, FXYD3, EVA1C, HIP1R, MPZL2, PLEKHG5, ITGB6, AGR2, LRATD2, KRT5, ALDH3B2,
KRT15

Gene set: Bilateral frontoparietal polymicrogyria ORPHA:101070
